Organism: Homo sapiens
Source: Probes & Drugs

Targets (5):
- CYP1A2 (cytochrome P450 family 1 subfamily A member 2): biochemical pActivity 5.52
- MINK1 (misshapen like kinase 1): inhibitor; biochemical pActivity 8.1
- TNIK (TRAF2 and NCK interacting kinase): inhibitor; biochemical pActivity 7.82
- MAP4K4 (mitogen-activated protein kinase kinase kinase kinase 4): inhibitor; biochemical pActivity 8.43; cellular pActivity 6.8
- KCNH2 (potassium voltage-gated channel subfamily H member 2): cellular pActivity 5.75

Compound: PF-6260933
